Organism: Rattus norvegicus
Source: Gene Ontology annotations
Aspect: molecular function
Further genes annotated only to more specific terms: 307
Evidence codes: IBA biological aspect of ancestor; IEA electronic annotation; ISO sequence orthology; ISS sequence or structural similarity

Genes annotated directly (3):
- Parp9 (poly (ADP-ribose) polymerase family, member 9): enables, IBA; IEA; ISO
- Ddrgk1 (DDRGK domain containing 1): enables, IBA; IEA; ISO
- Cdk5rap3 (CDK5 regulatory subunit associated protein 3): enables, ISS; ISO

Genes annotated directly: enables, ISO (12):
- H2bc12 (H2B clustered histone 12)
- Stat2 (signal transducer and activator of transcription 2)
- Trip4 (thyroid hormone receptor interactor 4)
- H2bc9 (H2B clustered histone 9)
- Stat1 (signal transducer and activator of transcription 1)
- Xbp1 (X-box binding protein 1)
- Jun (Jun proto-oncogene, AP-1 transcription factor subunit)
- Stat4 (signal transducer and activator of transcription 4)
- Tlr3 (toll-like receptor 3)
- Usp13 (ubiquitin specific peptidase 13)
- Hgs (hepatocyte growth factor-regulated tyrosine kinase substrate)
- Ptprn (protein tyrosine phosphatase, receptor type, N)

Genes annotated directly: enables, IEA; ISO (8):
Ccnb1, Cebpb, Dtx3l, Itch, Prr7, Stam, Ube2c, Vcp

Genes annotated directly: enables, IBA (4):
- Sumo1
- Sumo2
- Sumo3
- Sumo4

GO term: ubiquitin-like protein ligase binding
Binding to a ubiquitin-like protein ligase, such as ubiquitin-ligase.
Identifier: GO:0044389
Synonyms: E3 protein ligase binding; small conjugating protein ligase binding
Parent terms: is a enzyme binding
Child terms with annotated genes: ubiquitin protein ligase binding (313)
